Lyrurus tetrix: curated Gene Ontology annotations
Source: UniProt-GOA
Evidence codes: ISS sequence or structural similarity

response to progesterone (biological process, GO:0032570)
- Q4VTT4 (Zona pellucida sperm-binding protein 3): involved in, ISS

response to testosterone (biological process, GO:0033574)
- Q4VTT4: involved in, ISS

apical part of cell (cellular component, GO:0045177)
- Q4VTT4: located in, ISS (part of granulosa cell)

extracellular region (cellular component, GO:0005576)
- Q4VTT4: located in, ISS
